Set: Mevastatin CTD 00000642
Species: Homo sapiens
Database: Enrichr library DSigDB
Set type: genes related to a drug: targets, kinase assay hits, perturbation signatures and literature links
Resource: http://tanlab.ucdenver.edu/DSigDB/DSigDBv1.0/

Genes (16):
AR BMP2 CYP19A1 CYP3A4 DRD2 IDH1 IL1B JAK2 NPSR1 NR0B1 NR1I2 NR3C1 SELE SMARCA2 TDP1 TNF
